Disease: Methylmalonate Semialdehyde Dehydrogenase Deficiency
Species: Homo sapiens
Database: Rat Genome Database disease ontology annotations
Identifier: DOID:9006567
Synonyms: ALDH6A1-related condition; MMSDHD; MMSDH deficiency
Parent terms: is a purine-pyrimidine metabolic disorder; is a amino acid metabolic disorder
Evidence codes: EXP inferred from experiment; IAGP association of genotype and phenotype

Genes annotated directly (1):
- ALDH6A1 (aldehyde dehydrogenase 6 family member A1): EXP from CTD; IAGP from ClinVar; IAGP from OMIM
